# Streptococcus pneumonia

Organism: Homo sapiens
Source: Rat Genome Database disease ontology annotations
Evidence codes: ISO sequence orthology

A bacterial pneumonia has material basis in Streptococcus pneumoniae.

Genes annotated directly (16):
- ATM (ATM serine/threonine kinase): exacerbates, ISO PMID:27421701
- BTK (Bruton tyrosine kinase): ISO PMID:30873567
- CLEC4M (C-type lectin domain family 4 member M): severity, ISO PMID:16134084
- IDO1 (indoleamine 2,3-dioxygenase 1): ISO PMID:20385761
- IFNG (interferon gamma): ISO PMID:21887255
- IL6 (interleukin 6): ISO PMID:21887255
- IRAK3 (interleukin 1 receptor associated kinase 3): severity, ISO PMID:22492852
- ITGB2 (integrin subunit beta 2): susceptibility, ISO PMID:11390487
- LAMP1 (lysosome associated membrane protein 1): ISO PMID:21887255
- MARCO (macrophage receptor with collagenous structure): exacerbates, ISO PMID:15263032
- NCR1 (natural cytotoxicity triggering receptor 1): severity, ISO PMID:21887255
- PDCD1 (programmed cell death 1): treatment, ISO PMID:25624454
- PIK3CD (phosphatidylinositol-4,5-bisphosphate 3-kinase catalytic subunit delta): treatment, ISO PMID:30093657
- PIK3CG (phosphatidylinositol-4,5-bisphosphate 3-kinase catalytic subunit gamma): severity, ISO PMID:17322108
- RIPK3 (receptor interacting serine/threonine kinase 3): exacerbates, ISO PMID:33625952
- TNF (tumor necrosis factor): ISO PMID:21887255

Identifier: DOID:0040084
Parent terms: is a bacterial pneumonia; is a Streptococcal Infections
